Transcription factor: EGF (epidermal growth factor)
Species: Homo sapiens
Database: TFLink, small-scale evidence

Targets (1):
- STAT1 (signal transducer and activator of transcription 1): inferred by curator [TRRUST]; PMID 29087512, 11939722
